Organism: Candidozyma auris
Source: Gene Ontology annotations
Aspect: molecular function
Evidence codes: IEA electronic annotation

Genes annotated directly: enables, IEA (7):
B9J08_003216, CJI97_004876, CJI97_003119, CJI97_001963, CJI97_003291, CJI97_003263, CJI97_001653

Further genes annotated to more specific terms (4):
B9J08_003509, B9J08_000813, B9J08_003867, CJI97_000814

GO term: 2-oxoglutarate-dependent dioxygenase activity
Catalysis of the reaction: A + 2-oxoglutarate + O2 = B + succinate + CO2. This is an oxidation-reduction (redox) reaction in which hydrogen or electrons are transferred from 2-oxoglutarate and one other donor, and one atom of oxygen is incorporated into each donor.
Identifier: GO:0016706
Synonyms: 2-oxoglutarate dioxygenase activity; oxidoreductase activity, acting on paired donors, with incorporation or reduction of molecular oxygen, 2-oxoglutarate as one donor, and incorporation of one atom each of oxygen into both donors
Parent terms: is a oxidoreductase activity, acting on paired donors, with incorporation or reduction of molecular oxygen; is a dioxygenase activity
Child terms with annotated genes: histone H3K4me/H3K4me2/H3K4me3 demethylase activity (1); trimethyllysine dioxygenase activity (2); alpha-ketoglutarate-dependent xanthine dioxygenase activity (1)
